Phenotype: abnormal circulating apolipoprotein level
Species: Mus musculus
Database: Mouse Genome Informatics, Mammalian Phenotype annotations of single-gene genotypes
Description: anomaly in the amount in the blood of a protein that is frequently a component of a lipoprotein complex
Identifier: MP:0010332
Parent terms: is a abnormal circulating protein level; is a abnormal apolipoprotein level
Child terms with annotated genes: abnormal circulating apolipoprotein E level (3)

Genes whose perturbation gives this phenotype (6):
- Tm6sf2 (transmembrane 6 superfamily member 2): Tm6sf2<tm1a(KOMP)Wtsi>/Tm6sf2<tm1a(KOMP)Wtsi> PMID:27013658
- Ilrun (inflammation and lipid regulator with UBA-like and NBR1-like domains): Ilrun<tm1a(KOMP)Wtsi>/Ilrun<tm1a(KOMP)Wtsi> PMID:32912065
- Apob (apolipoprotein B): Apob<tm1Mae>/Apob<tm1Mae> PMID:8921909; Apob<tm1Mae>/Apob<+> PMID:10705993
- Bpnt1 (3'(2'), 5'-bisphosphate nucleotidase 1): Bpnt1<tm1Yrk>/Bpnt1<tm1Yrk> PMID:23479625
- Osbpl8 (oxysterol binding protein-like 8): Osbpl8<Gt(DD0748)Wtsi>/Osbpl8<Gt(DD0748)Wtsi> PMID:23554939
- Ces1g (carboxylesterase 1G): Ces1g<tm1Reli>/Ces1g<tm1Reli> PMID:22806626
